# ZNF510 (zinc finger protein 510)

Organism: Homo sapiens
Source: ChEA3 tissue library, brain
Content: genes co-expressed with the factor in samples of this tissue

Co-expressed genes (300):
RP11-293A21.2, GPR84, MARK2P10, TBL1XR1, RP11-643G16.3, CAMSAP2, DMXL2, CLASP2, VPS13C, RP11-325L12.5, PCNX1, NLGN1, HERC1, ADGRB3, ANK2, ARHGEF12, RP11-680E19.2, AKT3, DEFB108B, OPA1, GRIA2, WDFY3, VPS13D, GUCY1A2, PJA2,
ARHGAP21, FEM1B, MAP2, DYNC1H1, NRXN1, NBEA, KIF1B, SPTBN1, CHL1, MYO5A, NTRK3, LRP1B, CEP170, FAM169A, ANK3, PSD3, PDE4DIP, UBR3, TMOD2, SPTAN1, DGKI, FUT9, BMPR2, RP5-1028K7.3, UNC80,
KIF5C, SLC4A10, SYNE1, BLTP1, RYR2, TAOK1, FRY, AKAP11, TRIM2, SCN2A, CSRNP3, DOCK4, TNIK, ATP8A1, GRIN2B, EPS15, RLIM, LRRC7, TMEM132D, TMEM170B, FRMPD4, NF1, RAP2A, MAPK10, WDR47,
STXBP5L, STXBP5, SMARCA2, DST, MYCBP2, FAT3, ATP9A, PDP1, BRAF, TMEM132B, PTPN11, NALCN, CACNA1E, LONRF2, SORL1, ARHGAP20, RP11-479O9.3, ATXN1, SACS, CNTN1, KALRN, DCLK1, HIVEP2, ZDBF2, DLG2,
BIRC6, SAMD12, CSMD3, RUFY3, PRKAR1A, SLC8A1, SHC3, SGIP1, TRIP12, FRRS1L, SCN3A, LMBRD2, ST8SIA3, ARHGAP5, NEGR1, NRSN1, ATP2B1, RIMS1, PDE4D, EPHA6, PLCG2, KCNMA1, HIPK3, CDKL5, INPP4A,
DDX6, SECISBP2L, PLPPR4, APC, GRM5, ARFGEF3, PCLO, KIDINS220, RAB3C, RAPGEF2, IQCJ, BTBD1, MACF1, ADAM22, ZYG11B, TMEM252, LRRTM2, SYT16, MATR3, DOCK3, ARHGEF9, SCN8A, SERINC1, DNM3, PLCB1,
ARHGAP12, ASTN1, G3BP2, LSAMP, ZNF483, COL4A3, HOMER1, PTPN4, SORBS1, CACNB4, KCNH1, DOCK9, GABRA4, SERTAD4BP, GABRA2, LYST, AK3P3, KCNQ5, PPFIA2, SLC9A6, CACNA2D1, CDK14, ATRNL1, QKI, MYO9A,
TRIO, PEG3, REPS2, MAP3K5, CLTC, SCN1A, TTN, AKAP6, MRTFB, SPAG9, GPRASP1, ADGRL3, NETO1, ZNF559, PRKACB, GXYLT1P3, SLC24A2, PREPL, SNX13, DNAJC10, KCNS2, MAPK1, FMNL2, SPIRE1, PCDH9,
MRPL9P1, UBR4, ZMYND11, RALGAPA1, KCNH5, DIP2B, DNAH6, ITPR1, RTN4, SLC10A6, NCKAP1, BTBD8, RAPGEF5, CNKSR2, GRIA3, AJAP1, PLCL1, ARAP2, B3GALT2, TANC2, CSMD1, GRIK2, SYT11, GDA, HECTD1,
HECW2, RABEP1, PIK3R1, EPB41L4B, ERBB4, CHD6, RP1-172B20.6, MDGA2, LRFN5, KIAA1549L, RGPD6, PEX5L, DOP1A, SLC1A2, AP000769.1, AHCTF1, SYT4, TNR, KCTD16, NR3C2, PICALM, JAKMIP1, DDX17, MDN1, LDLRAD4,
GABRB2, KCNQ3, SLC8A3, GRIN2A, LNPEP, RGS7BP, CACNA2D3, GAD2, TDRD6, ADIPOR1P1, ST8SIA5, SMG1, TTLL7, PTPRT, NTRK2, ALS2, NSG2, C4orf50, UNC79, RB1CC1, DOK6, NFAT5, PDE1C, AFF4, ANKRD36BP2,
CPEB4, EPHA5, DMXL1, PCM1, C11orf87, HECTD4, ZFYVE9, NAV3, GABRG1, PAK3, EIF4A2, CCSAP, MTMR7, CNTN5, RP11-175B9.2, CLIP4, PTAR1, LRRK2, ATP6V1A, UNC13C, RGS7, USP32, IL6ST, SLC7A14, DGKB
